Organism: Homo sapiens
Source: miEAA, miRPathDB Reactome mature

microRNAs (1):
- hsa-miR-140-5p

microRNA set: Synthesis secretion and inactivation of Glucose-dependent Insulinotropic Polypeptide (GIP)
